Cranial mesoderm cell, Heart
Mus musculus, CellMarker 2.0

Papers: Characterization of a common progenitor pool of the epicardium and myocardium. Science (New York, N.Y.) 2021 (PMID 33414188)
Tissue: Heart
Condition: normal

Marker genes (1):
- Cyp26c1 (cytochrome P450, family 26, subfamily c, polypeptide 1): experiment (PMID 33414188)
